GO0060687 regulation of branching involved in prostate gland morphogenesis
Homo sapiens, miEAA, miRWalk GO mature

microRNAs (11):
hsa-miR-19b-1-5p, hsa-miR-1260b, hsa-miR-16-5p, hsa-miR-423-3p, hsa-miR-1-3p, hsa-miR-125b-5p, hsa-miR-103a-3p, hsa-miR-10a-5p, hsa-miR-186-5p, hsa-miR-149-5p, hsa-miR-335-5p
